lipoate biosynthetic process
Candida parapsilosis CDC317, Gene Ontology annotations

The chemical reactions and pathways resulting in the formation of lipoate, 1,2-dithiolane-3-pentanoate, the anion derived from lipoic acid.

Identifier: GO:0009107
Synonyms: lipoate anabolism; lipoate biosynthesis; lipoate formation; lipoate synthesis; lipoic acid anabolism; lipoic acid biosynthesis
Parent terms: is a fatty acid biosynthetic process; is a lipoate metabolic process; is a sulfur compound biosynthetic process
Aspect: biological process
Evidence codes: IEA electronic annotation

Genes annotated directly (1):
- LAB5 (putative lipoate synthase): acts upstream of or within, IEA
